nuclear telomere cap complex
Gallus gallus, Gene Ontology annotations

A complex of DNA and protein located at the end of a linear chromosome in the nucleus that protects and stabilizes a linear chromosome.

Identifier: GO:0000783
Parent terms: is a telomere cap complex; is a nuclear protein-containing complex
Child terms with annotated genes: shelterin complex (7); CST complex (3)
Aspect: cellular component
Evidence codes: IBA biological aspect of ancestor; IEA electronic annotation

Genes annotated directly (4):
- A0A8V0XUV6: part of, IEA
- ACD (adrenocortical dysplasia homolog): part of, IEA
- POT1 (protection of telomeres 1): part of, IBA; IEA
- TERF1 (telomeric repeat binding factor 1): part of, IBA; IEA

Further genes annotated to more specific terms (6):
- STN1 (STN1, CST complex subunit)
- TEN1 (TEN1 CST complex subunit)
- CTC1 (CTS telomere maintenance complex component 1)
- TERB1 (telomere repeat binding bouquet formation protein 1)
- TERF2IP (TERF2 interacting protein)
- TERF2 (telomeric repeat binding factor 2)
